Phenotype: normal cellular squalene level
Species: Schizosaccharomyces pombe
Database: PomBase single-locus phenotype annotations
Description: A cell phenotype observed in the vegetative growth phase of the life cycle in which the amount of squalene measured in a cell is normal (i.e. indistinguishable from wild type).
Identifier: FYPO:0002316
Synonyms: normal cellular squalene level during vegetative growth
Parent terms: is a normal level of substance in cell during vegetative growth

Genes whose perturbation gives this phenotype (2):
- erg6 (sterol 24-C-methyltransferase Erg6): erg6delta (deletion, Substance quantification) PMID:23145048
- erg5 (C-22 sterol desaturase Erg5): erg5delta (deletion, Substance quantification) PMID:23145048
